# GGAUUUC

Organism: Mus musculus
Source: miEAA, miRBase Seed family mature

microRNAs (1):
mmu-miR-876-5p
